Organism: Macaca mulatta
Source: Gene Ontology annotations
Aspect: biological process
Evidence codes: IBA biological aspect of ancestor; IEA electronic annotation

Genes annotated directly (4):
- TP53BP2 (tumor protein p53 binding protein 2): involved in, IEA; IBA
- PPP1R13B (protein phosphatase 1 regulatory subunit 13B): involved in, IEA; IBA
- FHIT (fragile histidine triad diadenosine triphosphatase): involved in, IBA; IEA
- JMY (junction mediating and regulatory protein, p53 cofactor): involved in, IBA

Genes annotated directly: involved in, IEA (12):
- CASP6 (caspase 6)
- MYBBP1A (MYB binding protein 1a)
- STK11 (serine/threonine kinase 11)
- DDX5 (DEAD-box helicase 5)
- PDK2 (pyruvate dehydrogenase kinase 2)
- IFI16 (interferon gamma inducible protein 16)
- RRP8 (ribosomal RNA processing 8)
- HINT1 (histidine triad nucleotide binding protein 1)
- PYCARD (PYD and CARD domain containing)
- BOK (BCL2 family apoptosis regulator BOK)
- TP53 (tumor protein p53)
- POU4F1 (POU class 4 homeobox 1)

Further genes annotated to more specific terms (17):
A0A1D5Q6Q1, AEN, BAG6, CDIP1, DDIT4, DYRK2, EP300, HIPK1, HIPK2, PHLDA3, PML, RPS27L, SIRT1, SNW1, TMEM109, TP63, TP73

GO term: intrinsic apoptotic signaling pathway by p53 class mediator
The series of molecular signals in which an intracellular signal is conveyed to trigger the apoptotic death of a cell. The pathway is induced by the cell cycle regulator phosphoprotein p53, or an equivalent protein, and ends when the execution phase of apoptosis is triggered.
Identifier: GO:0072332
Synonyms: intrinsic apoptotic signaling pathway by signal transduction by p53 class mediator
Parent terms: is a signal transduction by p53 class mediator; is a intrinsic apoptotic signaling pathway
Child terms with annotated genes: intrinsic apoptotic signaling pathway in response to DNA damage by p53 class mediator (19)
